# Podn

Organism: Mus musculus
Source: miEAA, miRTarBase mature

microRNAs (8):
mmu-miR-1970, mmu-miR-223-3p, mmu-miR-344f-5p, mmu-miR-466d-5p, mmu-miR-466i-5p, mmu-miR-466k, mmu-miR-466l-5p, mmu-miR-599
